Relations of Homo sapiens NUP43 in curated interaction databases, through Pathway Commons

NUP43 interacts with AATF (BioGRID) [PMID 37689310]; ACACA (BioGRID) [PMID 37689310]; ACACB (BioGRID) [PMID 37689310]; ACIN1 (BioGRID) [PMID 37689310]; ACTC1 (BioGRID) [PMID 26912792]; ACTR5 (BioGRID) [PMID 37689310]; AFG1L (BioGRID) [PMID 26912792]; AHCTF1 (IntAct/BioGRID) [PMID 24315095, 32344865, 37689310]; AHDC1 (BioGRID) [PMID 37689310]; AHNAK2 (BioGRID) [PMID 26912792]; AK2 (BioGRID) [PMID 32344865]; AKR1A1 (BioGRID) [PMID 32344865]; ANAPC4 (BioGRID) [PMID 37689310]; ANKRD11 (BioGRID) [PMID 37689310]; ANKRD28 (BioGRID) [PMID 37689310]; ANXA3 (BioGRID) [PMID 32344865]; APC (BioGRID) [PMID 37689310]; ARGLU1 (BioGRID) [PMID 37689310]; ARID1A (BioGRID) [PMID 26912792, 37689310]; ARID1B (BioGRID) [PMID 26912792, 37689310]; ARID2 (BioGRID) [PMID 37689310]; ARID4A (BioGRID) [PMID 37689310]; ARID4B (BioGRID) [PMID 37689310]; ARK2N (BioGRID) [PMID 37689310]; ARL6IP4 (BioGRID) [PMID 32344865, 37689310].
NUP43 interacts with ASF1B (BioGRID) [PMID 37689310]; ASH1L (BioGRID) [PMID 26912792]; ASXL2 (BioGRID) [PMID 37689310]; ATAD2 (BioGRID) [PMID 37689310]; ATAD2B (BioGRID) [PMID 37689310]; ATF1 (BioGRID) [PMID 33961781]; ATF7IP (BioGRID) [PMID 37689310]; ATG16L1 (BioGRID) [PMID 37689310]; ATG4A (BioGRID) [PMID 26912792]; ATN1 (BioGRID) [PMID 37689310]; ATP13A5 (BioGRID) [PMID 26912792]; ATP8A1 (BioGRID) [PMID 26912792]; ATXN1 (IntAct) [PMID 32814053]; ATXN3 (IntAct) [PMID 32814053]; AURKAIP1 (BioGRID) [PMID 24927568]; AVPR2 (BioGRID) [PMID 26912792]; B9D2 (IntAct/BioGRID) [PMID 26638075]; BAIAP2 (BioGRID) [PMID 26912792]; BAZ1A (BioGRID) [PMID 37689310]; BAZ2A (BioGRID) [PMID 37689310]; BAZ2B (BioGRID) [PMID 37689310]; BBX (BioGRID) [PMID 37689310]; BCL9L (BioGRID) [PMID 37689310]; BCLAF1 (BioGRID) [PMID 26912792, 37689310]; BCOR (BioGRID) [PMID 26912792, 37689310].
NUP43 interacts with BEND3 (BioGRID) [PMID 37689310]; BICD2 (BioGRID) [PMID 28718761]; BLM (BioGRID) [PMID 37689310]; BLTP3A (BioGRID) [PMID 37689310]; BMS1 (BioGRID) [PMID 37689310]; BOD1L1 (BioGRID) [PMID 37689310]; BOP1 (BioGRID) [PMID 37689310]; BPTF (BioGRID) [PMID 37689310]; BRCA1 (BioGRID) [PMID 37689310]; BRCA2 (BioGRID) [PMID 37689310]; BRD8 (BioGRID) [PMID 37689310]; BRIP1 (BioGRID) [PMID 37689310]; BTBD8 (BioGRID) [PMID 37689310]; BUD13 (BioGRID) [PMID 37689310]; BYSL (BioGRID) [PMID 37689310]; CACTIN (BioGRID) [PMID 37689310]; CAMK2B (BioGRID) [PMID 33961781]; CASP6 (IntAct) [PMID 32814053]; CASP8AP2 (BioGRID) [PMID 37689310]; CAVIN1 (BioGRID) [PMID 37689310]; CBX8 (BioGRID) [PMID 37689310]; CCAR2 (BioGRID) [PMID 26912792]; CCDC168 (BioGRID) [PMID 26912792]; CCDC88A (BioGRID) [PMID 26912792]; CCK (IntAct) [PMID 32814053].
NUP43 interacts with CCNT2 (BioGRID) [PMID 37689310]; CCSER2 (BioGRID) [PMID 37689310]; CCT2 (BioGRID) [PMID 26912792, 35271311]; CCT3 (BioGRID) [PMID 26912792]; CCT5 (BioGRID) [PMID 26912792]; CCT6A (BioGRID) [PMID 26912792]; CCT6B (IntAct/BioGRID) [PMID 26186194, 28514442, 33961781]; CCT7 (BioGRID) [PMID 26186194]; CCT8 (BioGRID) [PMID 24927568, 26912792]; CD2BP2 (BioGRID) [PMID 37689310]; CD93 (BioGRID) [PMID 26912792]; CDCA2 (BioGRID) [PMID 37689310]; CDCA5 (BioGRID) [PMID 37689310]; CDK11B (BioGRID) [PMID 37689310]; CDK12 (BioGRID) [PMID 37689310]; CDKN2AIP (BioGRID) [PMID 37689310]; CEBPZ (BioGRID) [PMID 37689310]; CENPC (BioGRID) [PMID 37689310]; CENPT (BioGRID) [PMID 37689310]; CEP250 (BioGRID) [PMID 24927568]; CETN2 (BioGRID) [PMID 18172010]; CHAMP1 (BioGRID) [PMID 37689310]; CHD1 (BioGRID) [PMID 37689310]; CHD3 (BioGRID) [PMID 37689310]; CHD6 (BioGRID) [PMID 37689310].
NUP43 interacts with CHD8 (BioGRID) [PMID 37689310]; CHD9 (BioGRID) [PMID 37689310]; CIT (BioGRID) [PMID 31586073]; CIZ1 (BioGRID) [PMID 37689310]; CLSTN2 (BioGRID) [PMID 33961781]; CNOT1 (BioGRID) [PMID 26912792]; COIL (BioGRID) [PMID 37689310]; COX14 (IntAct/BioGRID) [PMID 29568061]; COX5A (BioGRID) [PMID 32344865]; CRYAA (BioGRID) [PMID 24453475]; CSMD3 (BioGRID) [PMID 24927568]; CSTB (BioGRID) [PMID 32344865]; CTCF (BioGRID) [PMID 37689310]; CUL4A (BioGRID) [PMID 17079684]; CUL7 (BioGRID) [PMID 24711643]; CWC22 (BioGRID) [PMID 37689310]; DBNL (BioGRID) [PMID 26912792]; DCAF1 (BioGRID) [PMID 37689310]; DCTD (BioGRID) [PMID 32344865]; DCTN2 (BioGRID) [PMID 22863883]; DDB1 (BioGRID) [PMID 17079684]; DDTL (BioGRID) [PMID 32344865]; DDX17 (BioGRID) [PMID 37689310]; DDX18 (BioGRID) [PMID 37689310]; DDX24 (BioGRID) [PMID 37689310].
NUP43 interacts with DDX27 (BioGRID) [PMID 37689310]; DDX31 (BioGRID) [PMID 37689310]; DDX55 (BioGRID) [PMID 37689310]; DDX60 (IntAct/BioGRID) [PMID 30833792]; DHX8 (BioGRID) [PMID 37689310]; DKC1 (BioGRID) [PMID 37689310]; DNAH9 (BioGRID) [PMID 26912792]; DNAJA2 (BioGRID) [PMID 26912792]; DNTTIP2 (BioGRID) [PMID 37689310]; DR1 (BioGRID) [PMID 37689310]; DSC1 (BioGRID) [PMID 37689310]; DSCAM (IntAct) [PMID 35914814]; DSG1 (BioGRID) [PMID 37689310]; DSP (BioGRID) [PMID 37689310]; DST (BioGRID) [PMID 26912792]; DTYMK (BioGRID) [PMID 32344865]; DVL1 (BioGRID) [PMID 37689310]; E2F4 (BioGRID) [PMID 35253629]; E2F6 (BioGRID) [PMID 37689310]; EBNA1BP2 (BioGRID) [PMID 37689310]; EGLN3 (BioGRID) [PMID 26972000]; EHMT1 (BioGRID) [PMID 37689310]; EIF1 (BioGRID) [PMID 32344865]; EIF2A (BioGRID) [PMID 26912792]; EIF4ENIF1 (BioGRID) [PMID 26912792].
NUP43 interacts with EIF4G1 (BioGRID) [PMID 26912792]; EIF4G2 (BioGRID) [PMID 26912792]; EIF4G3 (BioGRID) [PMID 26912792]; ELF1 (BioGRID) [PMID 37689310]; ELF2 (BioGRID) [PMID 26912792]; ELF4 (BioGRID) [PMID 26912792]; ELP4 (BioGRID) [PMID 26912792]; EME1 (BioGRID) [PMID 37689310]; EMSY (BioGRID) [PMID 26912792, 37689310]; EP400 (BioGRID) [PMID 37689310]; EPC1 (BioGRID) [PMID 37689310]; ERCC5 (BioGRID) [PMID 37689310]; ERF (BioGRID) [PMID 37689310]; ERH (BioGRID) [PMID 32344865]; FAM169A (BioGRID) [PMID 37689310]; FAM199X (BioGRID) [PMID 37689310]; FAM32A (BioGRID) [PMID 37689310]; FANCD2 (BioGRID) [PMID 31180492]; FANCI (BioGRID) [PMID 37689310]; FBLN2 (BioGRID) [PMID 26912792]; FBN1 (BioGRID) [PMID 26912792]; FLNA (BioGRID) [PMID 37689310]; FRG1 (BioGRID) [PMID 37689310]; FSCN1 (BioGRID) [PMID 37689310]; FSIP2 (BioGRID) [PMID 26912792].
NUP43 interacts with FTSJ3 (BioGRID) [PMID 37689310]; FUS (BioGRID) [PMID 33961781]; GABPA (BioGRID) [PMID 37689310]; GAPDH (BioGRID) [PMID 37689310]; GATAD2A (BioGRID) [PMID 37689310]; GID4 (BioGRID) [PMID 26912792]; GLOD4 (BioGRID) [PMID 32344865]; GLYR1 (BioGRID) [PMID 37689310]; GNB2 (BioGRID) [PMID 37689310]; GNL2 (BioGRID) [PMID 37689310]; GNL3 (BioGRID) [PMID 37689310]; GON4L (BioGRID) [PMID 37689310]; GPALPP1 (BioGRID) [PMID 37689310]; GPATCH1 (BioGRID) [PMID 37689310]; GPATCH4 (BioGRID) [PMID 37689310]; GPATCH8 (BioGRID) [PMID 37689310]; GRM7 (BioGRID) [PMID 26912792]; GSE1 (BioGRID) [PMID 37689310]; GTF2I (BioGRID) [PMID 37689310]; GUCY2D (BioGRID) [PMID 24927568]; H1-0 (BioGRID) [PMID 37689310]; H1-1 (BioGRID) [PMID 37689310]; H1-10 (BioGRID) [PMID 37689310]; H1-2 (BioGRID) [PMID 37689310]; H1-4 (BioGRID) [PMID 37689310].
NUP43 interacts with H2AC18 (BioGRID) [PMID 37689310]; H2AC19 (BioGRID) [PMID 37689310]; H4C1 (BioGRID) [PMID 30804502, 37689310]; H4C11 (BioGRID) [PMID 30804502, 37689310]; H4C12 (BioGRID) [PMID 30804502, 37689310]; H4C13 (BioGRID) [PMID 30804502, 37689310]; H4C14 (BioGRID) [PMID 30804502, 37689310]; H4C15 (BioGRID) [PMID 30804502, 37689310]; H4C16 (BioGRID) [PMID 30804502, 37689310]; H4C2 (BioGRID) [PMID 30804502, 37689310]; H4C3 (BioGRID) [PMID 30804502, 37689310]; H4C4 (BioGRID) [PMID 30804502, 37689310]; H4C5 (BioGRID) [PMID 30804502, 37689310]; H4C6 (BioGRID) [PMID 30804502, 37689310]; H4C8 (BioGRID) [PMID 30804502, 37689310]; H4C9 (BioGRID) [PMID 30804502, 37689310]; HCFC1 (BioGRID) [PMID 26912792]; HCFC2 (BioGRID) [PMID 37689310]; HDAC2 (BioGRID) [PMID 37689310]; HEATR1 (BioGRID) [PMID 37689310]; HELB (BioGRID) [PMID 37689310]; HEXB (IntAct) [PMID 32814053]; HIVEP1 (BioGRID) [PMID 37689310]; HLA-B (IntAct) [PMID 17353931]; HLTF (BioGRID) [PMID 37689310].
NUP43 interacts with HOOK1 (BioGRID) [PMID 28718761]; HP1BP3 (BioGRID) [PMID 26912792]; HPS5 (BioGRID) [PMID 26912792]; HSDL2 (BioGRID) [PMID 32344865]; HSF2 (BioGRID) [PMID 37689310]; HSP90AB1 (BioGRID) [PMID 26912792]; HSPA6 (BioGRID) [PMID 32344865]; HSPD1 (BioGRID) [PMID 26912792]; ICE1 (BioGRID) [PMID 37689310]; IFI16 (BioGRID) [PMID 25693804]; IFT74 (BioGRID) [PMID 26912792]; IKBKG (IntAct/BioGRID) [PMID 30561431]; INO80 (BioGRID) [PMID 37689310]; ISG15 (BioGRID) [PMID 16009940]; ITPRID2 (BioGRID) [PMID 26912792]; IWS1 (BioGRID) [PMID 37689310]; JADE3 (BioGRID) [PMID 37689310]; JMJD1C (BioGRID) [PMID 26912792]; KANSL1 (BioGRID) [PMID 37689310]; KANSL3 (BioGRID) [PMID 37689310]; KAT6A (BioGRID) [PMID 37689310]; KAT8 (BioGRID) [PMID 37689310]; KDM2A (BioGRID) [PMID 37689310]; KDM3A (BioGRID) [PMID 37689310]; KDM5A (BioGRID) [PMID 37689310].
NUP43 interacts with KDM5C (BioGRID) [PMID 37689310]; KIF2A (BioGRID) [PMID 37689310]; KIF5B (IntAct/BioGRID) [PMID 26186194, 28514442, 33961781]; KLC2 (IntAct/BioGRID) [PMID 26186194, 28514442, 33961781]; KLC4 (IntAct/BioGRID) [PMID 26186194, 28514442, 33961781]; KMT2A (BioGRID) [PMID 37689310]; KMT2B (BioGRID) [PMID 37689310]; KMT2D (BioGRID) [PMID 37689310]; KNL1 (BioGRID) [PMID 37689310]; KNOP1 (BioGRID) [PMID 37689310]; KPLCE (BioGRID) [PMID 37689310]; KPNB1 (IntAct/BioGRID) [PMID 26496610]; KRI1 (BioGRID) [PMID 37689310]; KTI12 (BioGRID) [PMID 33417976]; L3MBTL2 (BioGRID) [PMID 37689310]; LAGE3 (IntAct/BioGRID) [PMID 26186194, 28514442, 33961781]; LAMP2 (IntAct) [PMID 32814053]; LARP1 (BioGRID) [PMID 26912792]; LARP7 (BioGRID) [PMID 37689310]; LAS1L (BioGRID) [PMID 37689310]; LCOR (BioGRID) [PMID 37689310]; LEO1 (BioGRID) [PMID 37689310]; LGALS1 (BioGRID) [PMID 37689310]; LIG3 (BioGRID) [PMID 37689310]; LIN54 (BioGRID) [PMID 26912792].
NUP43 interacts with LMLN (BioGRID) [PMID 26912792]; LMNA (IntAct/BioGRID) [PMID 29568061]; LMNB1 (BioGRID) [PMID 37689310]; LRP12 (BioGRID) [PMID 26912792]; LUC7L2 (BioGRID) [PMID 32344865, 37689310]; LUC7L3 (BioGRID) [PMID 37689310]; MACROH2A1 (BioGRID) [PMID 37689310]; MAK16 (BioGRID) [PMID 37689310]; MAP4 (BioGRID) [PMID 26912792]; MAPRE1 (BioGRID) [PMID 35271311]; MARF1 (BioGRID) [PMID 37689310]; MAVS (BioGRID) [PMID 26912792]; MBIP (BioGRID) [PMID 37689310]; MCCC2 (BioGRID) [PMID 37689310]; MCM3AP (BioGRID) [PMID 24927568]; MDC1 (BioGRID) [PMID 26912792]; MECP2 (BioGRID) [PMID 37689310]; MED12 (BioGRID) [PMID 37689310]; MGA (BioGRID) [PMID 37689310]; MIDEAS (BioGRID) [PMID 37689310]; MIR1236 (BioGRID) [PMID 26912792]; MIR1292 (BioGRID) [PMID 26912792]; MIS18BP1 (BioGRID) [PMID 37689310]; MKI67 (BioGRID) [PMID 37689310]; MLLT6 (BioGRID) [PMID 37689310].
NUP43 interacts with MORC2 (BioGRID) [PMID 37689310]; MPHOSPH10 (BioGRID) [PMID 37689310]; MRTFB (BioGRID) [PMID 26912792]; MSL1 (BioGRID) [PMID 37689310]; MSL2 (BioGRID) [PMID 37689310]; MSRB3 (BioGRID) [PMID 37689310]; MT1F (BioGRID) [PMID 26912792]; MTA1 (BioGRID) [PMID 37689310]; MTA2 (BioGRID) [PMID 37689310]; MTTP (BioGRID) [PMID 26912792]; MUC19 (BioGRID) [PMID 26912792]; MYBL2 (BioGRID) [PMID 37689310]; MYSM1 (BioGRID) [PMID 37689310]; NCBP3 (BioGRID) [PMID 37689310]; NCOA6 (BioGRID) [PMID 26912792]; NCOR1 (BioGRID) [PMID 26912792, 37689310]; NCOR2 (BioGRID) [PMID 37689310]; NEPRO (BioGRID) [PMID 37689310]; NETO1 (BioGRID) [PMID 26912792]; NFATC2IP (BioGRID) [PMID 37689310]; NFIA (BioGRID) [PMID 37689310]; NFRKB (BioGRID) [PMID 37689310]; NGEF (BioGRID) [PMID 26912792]; NIFK (BioGRID) [PMID 37689310]; NIPBL (BioGRID) [PMID 37689310].
NUP43 interacts with NIPSNAP1 (BioGRID) [PMID 32344865]; NKAP (BioGRID) [PMID 26912792]; NKRF (BioGRID) [PMID 37689310]; NKTR (BioGRID) [PMID 37689310]; NKX2-1 (BioGRID) [PMID 28192407]; NME1 (BioGRID) [PMID 32344865]; NOC2L (BioGRID) [PMID 37689310]; NOC3L (BioGRID) [PMID 26912792, 37689310]; NOL10 (BioGRID) [PMID 37689310]; NOL11 (BioGRID) [PMID 37689310]; NOL6 (BioGRID) [PMID 37689310]; NOL9 (BioGRID) [PMID 37689310]; NOP14 (BioGRID) [PMID 37689310]; NOP53 (BioGRID) [PMID 37689310]; NOP56 (BioGRID) [PMID 37689310]; NOP58 (BioGRID) [PMID 37689310]; NPAT (BioGRID) [PMID 37689310]; NPM1 (BioGRID) [PMID 37689310]; NR1D2 (BioGRID) [PMID 26912792]; NR2C1 (BioGRID) [PMID 37689310]; NR2C2 (BioGRID) [PMID 37689310]; NSD1 (BioGRID) [PMID 37689310]; NSD2 (BioGRID) [PMID 37689310]; NSD3 (BioGRID) [PMID 37689310]; NUP107 (IntAct/BioGRID) [PMID 15146057, 17360435, 20676042, 24315095, 24927568, 24981860 and 7 more].
NUP43 interacts with NUP133 (IntAct/BioGRID) [PMID 15146057, 24315095, 24927568, 24981860, 26186194, 28514442 and 3 more]; NUP153 (IntAct/BioGRID) [PMID 24927568, 26496610, 26912792, 32344865]; NUP155 (IntAct) [PMID 24315095]; NUP160 (IntAct/BioGRID) [PMID 15146057, 24315095, 24927568, 26186194, 28514442, 32344865 and 2 more]; NUP188 (IntAct) [PMID 24315095]; NUP205 (IntAct) [PMID 24315095]; NUP214 (BioGRID) [PMID 26912792]; NUP35 (IntAct) [PMID 24315095]; NUP37 (IntAct/BioGRID/HPRD) [PMID 15146057, 24315095, 24981860, 26186194, 28514442, 33961781 and 1 more]; NUP42 (BioGRID) [PMID 26912792]; NUP50 (BioGRID) [PMID 24927568, 26912792, 32344865]; NUP62 (IntAct/BioGRID) [PMID 24315095, 26912792]; NUP85 (IntAct/BioGRID) [PMID 15146057, 24315095, 24927568, 24981860, 26186194, 26391640 and 4 more]; NUP88 (IntAct/BioGRID) [PMID 24315095, 26912792]; NUP93 (IntAct/BioGRID) [PMID 24315095, 26912792, 32344865]; NUP98 (IntAct/BioGRID) [PMID 24927568, 24981860, 26186194, 26912792, 28514442, 32344865 and 2 more]; NUPR1 (BioGRID) [PMID 32780723]; OSGEP (IntAct/BioGRID) [PMID 26186194, 28514442, 33961781]; PAF1 (BioGRID) [PMID 37689310]; PARK7 (IntAct) [PMID 32814053]; PARN (BioGRID) [PMID 37689310]; PAXBP1 (BioGRID) [PMID 37689310]; PBRM1 (BioGRID) [PMID 37689310]; PCBP3 (IntAct/BioGRID) [PMID 24981860]; PCCB (BioGRID) [PMID 37689310].
NUP43 interacts with PDCD11 (BioGRID) [PMID 37689310]; PDCL (BioGRID) [PMID 26912792]; PDCL3 (BioGRID) [PMID 26912792]; PDS5B (BioGRID) [PMID 37689310]; PDZD2 (BioGRID) [PMID 26912792]; PELP1 (BioGRID) [PMID 37689310]; PFDN2 (BioGRID) [PMID 26912792, 32344865]; PFDN5 (BioGRID) [PMID 26912792]; PFDN6 (BioGRID) [PMID 26912792]; PGLS (BioGRID) [PMID 32344865]; PHC3 (BioGRID) [PMID 37689310]; PHF12 (BioGRID) [PMID 37689310]; PHF2 (BioGRID) [PMID 37689310]; PHF20L1 (BioGRID) [PMID 37689310]; PHF21A (BioGRID) [PMID 26912792]; PHF8 (BioGRID) [PMID 37689310]; PHIP (BioGRID) [PMID 37689310]; PHRF1 (BioGRID) [PMID 37689310]; PI4KA (BioGRID) [PMID 37689310]; PIN1 (BioGRID) [PMID 32344865]; PLD6 (BioGRID) [PMID 35007762]; PNN (BioGRID) [PMID 37689310]; POGZ (BioGRID) [PMID 37689310]; POLA1 (BioGRID) [PMID 37689310]; POLD1 (BioGRID) [PMID 37689310].
NUP43 interacts with POLH (BioGRID) [PMID 37689310]; POLR1E (BioGRID) [PMID 37689310]; POM121 (IntAct/BioGRID) [PMID 24315095, 24927568, 32344865]; POM121C (BioGRID) [PMID 24927568, 26912792, 32344865]; PPHLN1 (BioGRID) [PMID 37689310]; PPM1A (BioGRID) [PMID 26912792]; PPP6R2 (BioGRID) [PMID 37689310]; PQBP1 (BioGRID) [PMID 37689310]; PRC1 (BioGRID) [PMID 31586073]; PRDM2 (BioGRID) [PMID 37689310]; PRKN (BioGRID) [PMID 35987950]; PRP4K (BioGRID) [PMID 37689310]; PRPF40A (IntAct) [PMID 32814053]; PRPF6 (BioGRID) [PMID 37689310]; PRRC2C (BioGRID) [PMID 26912792]; PSIP1 (BioGRID) [PMID 37689310]; PSMA1 (BioGRID) [PMID 32344865]; PSMB7 (BioGRID) [PMID 32344865]; RAB3GAP2 (BioGRID) [PMID 22939629]; RACK1 (BioGRID) [PMID 37689310]; RAD54L2 (BioGRID) [PMID 37689310]; RAE1 (BioGRID) [PMID 32344865]; RANBP1 (BioGRID) [PMID 35271311]; RANBP2 (IntAct/BioGRID) [PMID 24315095, 24927568, 26912792]; RAPGEF2 (BioGRID) [PMID 37689310].
NUP43 interacts with RARA (BioGRID) [PMID 37689310]; RBBP5 (BioGRID) [PMID 37689310]; RBBP6 (BioGRID) [PMID 37689310]; RBBP8 (BioGRID) [PMID 37689310]; RBM11 (BioGRID) [PMID 37689310]; RBM14 (BioGRID) [PMID 37689310]; RBM15 (BioGRID) [PMID 37689310]; RBM19 (BioGRID) [PMID 37689310]; RBM26 (BioGRID) [PMID 26912792]; RBM28 (BioGRID) [PMID 37689310]; RBM39 (BioGRID) [PMID 37689310]; RBMX (BioGRID) [PMID 37689310]; RBMX2 (BioGRID) [PMID 37689310]; RCC2 (BioGRID) [PMID 37689310]; RECQL4 (BioGRID) [PMID 29229926]; RECQL5 (BioGRID) [PMID 37689310]; RERE (BioGRID) [PMID 37689310]; RESF1 (BioGRID) [PMID 26912792]; REXO4 (BioGRID) [PMID 37689310]; RFC1 (BioGRID) [PMID 37689310]; RGPD5 (BioGRID) [PMID 33961781]; RGPD6 (BioGRID) [PMID 33961781]; RGPD8 (BioGRID) [PMID 33961781]; RICTOR (BioGRID) [PMID 37689310]; RIF1 (BioGRID) [PMID 37689310].
NUP43 interacts with RILPL1 (BioGRID) [PMID 26912792]; RLF (BioGRID) [PMID 37689310]; RNF2 (BioGRID) [PMID 37689310]; RNF220 (BioGRID) [PMID 37689310]; RNF4 (BioGRID) [PMID 29180619]; RNPS1 (BioGRID) [PMID 37689310]; RPL18 (BioGRID) [PMID 37689310]; RPL26L1 (BioGRID) [PMID 24927568]; RPL3 (BioGRID) [PMID 37689310]; RPL5 (BioGRID) [PMID 37689310]; RPL7A (BioGRID) [PMID 37689310]; RPP38 (BioGRID) [PMID 37689310]; RPS26 (BioGRID) [PMID 37689310]; RRM2 (BioGRID) [PMID 32344865]; RRP15 (BioGRID) [PMID 37689310]; RRP1B (BioGRID) [PMID 37689310]; RRS1 (BioGRID) [PMID 37689310]; RSBN1 (BioGRID) [PMID 37689310]; RSF1 (BioGRID) [PMID 37689310]; RSL1D1 (BioGRID) [PMID 37689310]; RTL4 (BioGRID) [PMID 24927568]; RUVBL1 (BioGRID) [PMID 26912792]; RYR2 (BioGRID) [PMID 26912792]; SAFB (BioGRID) [PMID 37689310]; SALL2 (BioGRID) [PMID 26912792].
NUP43 interacts with SCAF1 (BioGRID) [PMID 37689310]; SDAD1 (BioGRID) [PMID 37689310]; SEC13 (IntAct/BioGRID) [PMID 24315095, 24981860, 26186194, 28514442, 33961781, 35831314]; SEH1L (IntAct/BioGRID) [PMID 22863883, 24315095, 24981860, 26186194, 26391640, 26496610 and 3 more]; SENP1 (BioGRID) [PMID 24927568, 26912792, 32344865, 37689310]; SENP2 (BioGRID) [PMID 24927568, 26912792, 32344865]; SENP6 (BioGRID) [PMID 37689310]; SETD1A (BioGRID) [PMID 37689310]; SETD1B (BioGRID) [PMID 37689310]; SETD2 (BioGRID) [PMID 37689310]; SETX (BioGRID) [PMID 37689310]; SIRT6 (BioGRID) [PMID 34244565]; SLF2 (BioGRID) [PMID 37689310]; SLFN11 (BioGRID) [PMID 33536335]; SLX4 (BioGRID) [PMID 37689310]; SMARCA1 (BioGRID) [PMID 37689310]; SMARCA4 (BioGRID) [PMID 37689310]; SMARCAD1 (BioGRID) [PMID 37689310]; SMARCC1 (BioGRID) [PMID 37689310]; SMARCE1 (BioGRID) [PMID 26912792]; SMC1A (BioGRID) [PMID 26912792]; SMTN (BioGRID) [PMID 37689310]; SND1 (BioGRID) [PMID 26912792]; SNRNP200 (BioGRID) [PMID 37689310]; SNX27 (BioGRID) [PMID 34315543].
NUP43 interacts with SON (BioGRID) [PMID 37689310]; SPAST (IntAct/BioGRID) [PMID 28514442, 33961781]; SPEN (BioGRID) [PMID 37689310]; SRCAP (BioGRID) [PMID 37689310]; SREK1 (BioGRID) [PMID 37689310]; SRP9 (BioGRID) [PMID 32344865]; SRRM1 (BioGRID) [PMID 37689310]; SRRM2 (BioGRID) [PMID 37689310]; SRRT (BioGRID) [PMID 37689310]; SRSF10 (BioGRID) [PMID 37689310]; SRSF3 (BioGRID) [PMID 32344865]; SRSF7 (BioGRID) [PMID 37689310]; SSRP1 (BioGRID) [PMID 37689310]; STIM1 (BioGRID) [PMID 26912792]; SUCLG1 (BioGRID) [PMID 32344865]; SUGT1 (BioGRID) [PMID 26912792]; SUPT16H (BioGRID) [PMID 37689310]; SUPT6H (BioGRID) [PMID 37689310]; SURF6 (BioGRID) [PMID 37689310]; SYNE1 (BioGRID) [PMID 26912792]; SYNE2 (BioGRID) [PMID 26912792]; SZT2 (BioGRID) [PMID 37689310]; TADA3 (BioGRID) [PMID 37689310]; TAF2 (BioGRID) [PMID 37689310]; TAF3 (BioGRID) [PMID 37689310].
NUP43 interacts with TAF4 (BioGRID) [PMID 37689310]; TAF6 (BioGRID) [PMID 37689310]; TAF9B (BioGRID) [PMID 37689310]; TAGLN2 (IntAct/BioGRID) [PMID 24981860]; TARDBP (IntAct) [PMID 32814053]; TASOR2 (BioGRID) [PMID 37689310]; TBL3 (BioGRID) [PMID 37689310]; TBX4 (BioGRID) [PMID 24927568]; TCF20 (BioGRID) [PMID 26912792, 37689310]; TCP1 (BioGRID) [PMID 24927568, 26912792]; TDRD7 (BioGRID) [PMID 26912792]; TERF2 (BioGRID) [PMID 37689310]; TEX10 (BioGRID) [PMID 37689310]; TFDP1 (BioGRID) [PMID 37689310]; TIMM13 (BioGRID) [PMID 32344865]; TMEM214 (BioGRID) [PMID 26912792, 32344865]; TNRC6B (BioGRID) [PMID 26912792]; TONSL (BioGRID) [PMID 37689310]; TOP1 (BioGRID) [PMID 37689310]; TOP2A (BioGRID) [PMID 37689310]; TOP2B (BioGRID) [PMID 37689310]; TOPBP1 (BioGRID) [PMID 37689310]; TOX3 (BioGRID) [PMID 26912792]; TP53 (BioGRID) [PMID 26912792]; TP53RK (IntAct/BioGRID) [PMID 23455922, 26186194, 28514442, 33961781].
NUP43 interacts with TPRKB (IntAct/BioGRID) [PMID 26186194, 28514442, 33961781]; TRA2B (BioGRID) [PMID 37689310]; TRIM67 (BioGRID) [PMID 36215168]; TRIP12 (BioGRID) [PMID 37689310]; TRMT1L (BioGRID) [PMID 37689310]; TSPYL2 (BioGRID) [PMID 37689310]; TTC14 (BioGRID) [PMID 37689310]; TTF1 (BioGRID) [PMID 26912792]; TTR (IntAct) [PMID 32814053]; TUBA1A (BioGRID) [PMID 26912792]; TXN (BioGRID) [PMID 37689310]; TXNL1 (BioGRID) [PMID 37689310]; UBC (BioGRID) [PMID 16196087]; UBE2I (IntAct/BioGRID) [PMID 26496610]; UBE2V1 (BioGRID) [PMID 32344865]; UBL5 (BioGRID) [PMID 32344865]; UBN2 (BioGRID) [PMID 37689310]; UBR5 (BioGRID) [PMID 37689310]; UBR7 (BioGRID) [PMID 29511261]; UBTF (BioGRID) [PMID 37689310]; UBXN7 (BioGRID) [PMID 37689310]; USP34 (BioGRID) [PMID 37689310]; USP36 (BioGRID) [PMID 37689310]; USP44 (BioGRID) [PMID 26912792]; UTP20 (BioGRID) [PMID 37689310].
NUP43 interacts with UTP3 (BioGRID) [PMID 37689310]; VBP1 (BioGRID) [PMID 26912792]; VDAC1 (BioGRID) [PMID 37689310]; VIRMA (BioGRID) [PMID 37689310]; VPS72 (BioGRID) [PMID 37689310]; WDR18 (BioGRID) [PMID 37689310]; WDR3 (BioGRID) [PMID 37689310]; WDR36 (BioGRID) [PMID 37689310]; WDR43 (BioGRID) [PMID 37689310]; WDR5 (BioGRID) [PMID 37689310]; WRN (BioGRID) [PMID 37689310]; WRNIP1 (BioGRID) [PMID 37689310]; XPA (IntAct/BioGRID) [PMID 26186194, 28514442, 33961781]; XPC (BioGRID) [PMID 37689310]; XRN2 (BioGRID) [PMID 37689310]; YEATS2 (BioGRID) [PMID 26912792, 37689310]; YTHDC1 (BioGRID) [PMID 34048709, 37689310]; ZBTB10 (BioGRID) [PMID 37689310]; ZBTB11 (BioGRID) [PMID 37689310]; ZBTB9 (BioGRID) [PMID 37689310]; ZC3H13 (BioGRID) [PMID 37689310]; ZC3H18 (BioGRID) [PMID 37689310]; ZCCHC7 (BioGRID) [PMID 37689310]; ZDBF2 (BioGRID) [PMID 37689310]; ZDHHC7 (BioGRID) [PMID 26912792].
NUP43 interacts with ZFC3H1 (BioGRID) [PMID 37689310]; ZFHX3 (BioGRID) [PMID 37689310]; ZFP36L2 (BioGRID) [PMID 26912792]; ZFP91 (BioGRID) [PMID 37689310]; ZFX (BioGRID) [PMID 37689310]; ZHX1 (BioGRID) [PMID 37689310]; ZHX2 (BioGRID) [PMID 37689310]; ZMYM1 (BioGRID) [PMID 37689310]; ZMYM2 (BioGRID) [PMID 37689310]; ZMYM3 (BioGRID) [PMID 37689310]; ZMYM4 (BioGRID) [PMID 37689310]; ZMYND8 (BioGRID) [PMID 26912792]; ZNF131 (BioGRID) [PMID 37689310]; ZNF280C (BioGRID) [PMID 37689310]; ZNF280D (BioGRID) [PMID 37689310]; ZNF281 (BioGRID) [PMID 37689310]; ZNF292 (BioGRID) [PMID 26912792, 37689310]; ZNF316 (BioGRID) [PMID 37689310]; ZNF318 (BioGRID) [PMID 26912792, 37689310]; ZNF462 (BioGRID) [PMID 37689310]; ZNF512 (BioGRID) [PMID 37689310]; ZNF518A (BioGRID) [PMID 37689310]; ZNF532 (BioGRID) [PMID 37689310]; ZNF592 (BioGRID) [PMID 37689310]; ZNF608 (BioGRID) [PMID 37689310].
NUP43 interacts with ZNF609 (BioGRID) [PMID 37689310]; ZNF644 (BioGRID) [PMID 37689310]; ZNF687 (BioGRID) [PMID 37689310]; ZNF703 (BioGRID) [PMID 26912792]; ZNF711 (BioGRID) [PMID 37689310]; ZRANB1 (BioGRID) [PMID 35944360]; ZZZ3 (BioGRID) [PMID 37689310].
NUP43 is in a complex with AAAS (IntAct) [PMID 12791264, 14681455, 23090414, 24315095, 26416747, 27016207 and 3 more]; AHCTF1 (IntAct) [PMID 12791264, 14681455, 23090414, 24315095, 26416747, 27016207 and 3 more]; GLE1 (IntAct) [PMID 12791264, 14681455, 23090414, 24315095, 26416747, 27016207 and 3 more]; NDC1 (IntAct) [PMID 12791264, 14681455, 23090414, 24315095, 26416747, 27016207 and 3 more]; NUP107 (IntAct/CORUM) [PMID 12791264, 14681455, 15146057, 23090414, 24315095, 26416747 and 4 more]; NUP133 (IntAct/CORUM) [PMID 12791264, 14681455, 15146057, 23090414, 24315095, 26416747 and 4 more]; NUP153 (IntAct) [PMID 12791264, 14681455, 23090414, 24315095, 26416747, 27016207 and 3 more]; NUP155 (IntAct) [PMID 12791264, 14681455, 23090414, 24315095, 26416747, 27016207 and 3 more]; NUP160 (IntAct/CORUM) [PMID 12791264, 14681455, 15146057, 23090414, 24315095, 26416747 and 4 more]; NUP188 (IntAct) [PMID 12791264, 14681455, 23090414, 24315095, 26416747, 27016207 and 3 more]; NUP205 (IntAct) [PMID 12791264, 14681455, 23090414, 24315095, 26416747, 27016207 and 3 more]; NUP210 (IntAct) [PMID 12791264, 14681455, 23090414, 24315095, 26416747, 27016207 and 3 more]; NUP214 (IntAct) [PMID 12791264, 14681455, 23090414, 24315095, 26416747, 27016207 and 3 more]; NUP35 (IntAct) [PMID 12791264, 14681455, 23090414, 24315095, 26416747, 27016207 and 3 more]; NUP37 (IntAct/CORUM) [PMID 12791264, 14681455, 15146057, 23090414, 24315095, 26416747 and 4 more]; NUP42 (IntAct) [PMID 12791264, 14681455, 23090414, 24315095, 26416747, 27016207 and 3 more]; NUP50 (IntAct) [PMID 12791264, 14681455, 23090414, 24315095, 26416747, 27016207 and 3 more]; NUP54 (IntAct) [PMID 12791264, 14681455, 23090414, 24315095, 26416747, 27016207 and 3 more]; NUP58 (IntAct) [PMID 12791264, 14681455, 23090414, 24315095, 26416747, 27016207 and 3 more]; NUP62 (IntAct) [PMID 12791264, 14681455, 23090414, 24315095, 26416747, 27016207 and 3 more]; NUP85 (IntAct/CORUM) [PMID 12791264, 14681455, 15146057, 23090414, 24315095, 26416747 and 4 more]; NUP88 (IntAct) [PMID 12791264, 14681455, 23090414, 24315095, 26416747, 27016207 and 3 more]; NUP93 (IntAct) [PMID 12791264, 14681455, 23090414, 24315095, 26416747, 27016207 and 3 more]; NUP98 (CORUM) [PMID 15146057]; POM121 (IntAct) [PMID 12791264, 14681455, 23090414, 24315095, 26416747, 27016207 and 3 more].
NUP43 is in a complex with RAE1 (IntAct) [PMID 12791264, 14681455, 23090414, 24315095, 26416747, 27016207 and 3 more]; RANBP2 (IntAct) [PMID 12791264, 14681455, 23090414, 24315095, 26416747, 27016207 and 3 more]; SEC13 (IntAct/CORUM) [PMID 12791264, 14681455, 15146057, 23090414, 24315095, 26416747 and 4 more]; SEH1L (IntAct/CORUM) [PMID 12791264, 14681455, 15146057, 23090414, 24315095, 26416747 and 4 more]; TPR (IntAct) [PMID 12791264, 14681455, 23090414, 24315095, 26416747, 27016207 and 3 more].